Organism: Mus musculus
Source: Alliance of Genome Resources curated wild-type expression (part 2 of 9)
Aspect: anatomical structure
Further genes annotated only to more specific terms: 3176

Genes expressed here, continued:
- Brpf1 (bromodomain and PHD finger containing, 1): (TS21, RNA in situ) PMID:15618518; (TS27, RNA in situ) PMID:15618518
- Brwd1: (TS21, RNA in situ) PMID:16033648; (TS22, RNA in situ) PMID:12466854; 3 more
- Bsn: (TS23, RNA in situ) PMID:16602821; (TS19, RNA in situ) PMID:16602821
- Btbd17 (BTB domain containing 17): (TS23, RNA in situ) PMID:16602821; (TS19, RNA in situ) PMID:16602821; 1 more
- Btbd8: (TS19, RNA in situ) PMID:16602821; (TS23, RNA in situ) PMID:16602821
- Btd: (TS17, immunohistochemistry) PMID:16107307; (TS20, immunohistochemistry) PMID:16107307
- Btf3: (TS27, RNA in situ) PMID:15618518; (TS22, RNA in situ) PMID:14681479; 3 more
- Btf3l4: (TS22, RNA in situ) PMID:14681479
- Btg1: (TS19, RNA in situ) PMID:16602821; (TS23, RNA in situ) PMID:16602821
- Btg2 (BTG anti-proliferation factor 2): (TS23, RNA in situ) PMID:21267068; (TS18, immunohistochemistry) PMID:10200315
- Btg3: (TS19, RNA in situ) PMID:16602821; (TS22, RNA in situ) PMID:12466854; 1 more
- Btg4: (TS23, RNA in situ) PMID:16602821; (TS19, RNA in situ) PMID:16602821
- Bub1: (TS22, RNA in situ) PMID:14681479
- Bub1b: (TS22, RNA in situ) PMID:14681479
- Bub3: (TS23, RNA in situ) PMID:21267068
- C130023C23Rik: (TS23, RNA in situ) PMID:16602821; (TS19, RNA in situ) PMID:16602821
- C130051G18Rik: (TS19, RNA in situ) PMID:16602821; (TS23, RNA in situ) PMID:16602821
- C130057M05Rik: (TS23, RNA in situ) PMID:16602821
- C1galt1: (TS22, RNA in situ) PMID:14681479
- C1ql1 (complement component 1, q subcomponent-like 1): (TS23, RNA in situ) PMID:20525073; (TS21, RNA in situ) PMID:20525073
- C1ql3: (TS21, RNA in situ) PMID:20525073; (TS23, RNA in situ) PMID:20525073
- C2cd2: (TS22, RNA in situ) PMID:12466854
- C5ar1 (complement component 5a receptor 1): (TS17, immunohistochemistry) PMID:23420882; (TS17, RNA in situ) PMID:23420882
- Ca1: (TS22, RNA in situ) PMID:14681479
- Ca10: (TS22, RNA in situ) PMID:14681479
- Ca11 (carbonic anhydrase 11): (TS22, RNA in situ) PMID:14681479
- Ca12: (TS22, RNA in situ) PMID:17626619; (TS22, RNA in situ) PMID:14681479
- Ca15: (TS22, RNA in situ) PMID:14681479
- Ca2 (carbonic anhydrase 2): (TS22, RNA in situ) PMID:14681479
- Ca8: (TS22, RNA in situ) PMID:14681479
- Cab39l: (TS23, RNA in situ) PMID:16602821; (TS19, RNA in situ) PMID:16602821
- Cables1: (TS19, RNA in situ) PMID:16602821; (TS23, RNA in situ) PMID:16602821
- Cacna1g: (TS23, RNA in situ) PMID:16602821; (TS19, RNA in situ) PMID:16602821
- Cacna1i: (TS19, immunohistochemistry) PMID:19736299
- Cacna1s: (TS23, RNA in situ) PMID:16602821; (TS19, RNA in situ) PMID:16602821
- Cacna2d2: (TS23, RNA in situ) PMID:16602821; (TS19, RNA in situ) PMID:16602821
- Cacng1: (TS23, RNA in situ) PMID:16602821
- Cacng3: (TS23, RNA in situ) PMID:16602821; (TS19, RNA in situ) PMID:16602821
- Cacng5: (TS23, RNA in situ) PMID:21267068; (TS23, RNA in situ) PMID:16602821
- Cacng6: (TS23, RNA in situ) PMID:16602821; (TS19, RNA in situ) PMID:16602821
- Cacng7 (calcium channel, voltage-dependent, gamma subunit 7): (TS23, RNA in situ) PMID:16602821; (TS19, RNA in situ) PMID:16602821
- Cacng8: (TS23, RNA in situ) PMID:16602821; (TS19, RNA in situ) PMID:16602821
- Cacybp: (TS23, RNA in situ) PMID:21267068
- Cad: (TS22, RNA in situ) PMID:14681479
- Cadm1: (TS19, RNA in situ) PMID:16602821; (TS19, RNA in situ) PMID:11711859; 2 more
- Cadps: (TS23, RNA in situ) PMID:16602821; (TS19, RNA in situ) PMID:16602821
- Calb1: (TS22, immunohistochemistry) PMID:10751172; (TS22, immunohistochemistry) PMID:16691566; 1 more
- Calb2: (TS19, RNA in situ) PMID:16602821; (TS22, RNA in situ) PMID:14681479; 2 more
- Calcb: (TS22, RNA in situ) PMID:14681479
- Calcr: (TS21, RNA in situ) PMID:17151281
- Calm1: (TS22, RNA in situ) PMID:14681479; (TS22, RNA in situ) PMID:25519244; 2 more
- Calm2: (TS22, RNA in situ) PMID:14681479; (TS22, RNA in situ) PMID:25519244
- Calm3: (TS22, RNA in situ) PMID:14681479; (TS22, RNA in situ) PMID:25519244
- Caln1: (TS23, RNA in situ) PMID:16602821; (TS19, RNA in situ) PMID:16602821
- Calr: (TS26, western) PMID:20015956
- Calu: (TS19, RNA in situ) PMID:16602821; (TS23, RNA in situ) PMID:16602821
- Camk1: (TS23, RNA in situ) PMID:16602821; (TS19, RNA in situ) PMID:16602821
- Camk1g: (TS19, RNA in situ) PMID:16602821; (TS23, RNA in situ) PMID:16602821
- Camk2a: (TS23, RNA in situ) PMID:16602821; (TS19, RNA in situ) PMID:16602821
- Camk2b: (TS23, RNA in situ) PMID:16602821
- Camk2d: (TS23, RNA in situ) PMID:16602821; (TS19, RNA in situ) PMID:16602821
- Camk2g: (TS19, RNA in situ) PMID:16602821; (TS23, RNA in situ) PMID:16602821; 1 more
- Camk2n1: (TS19, RNA in situ) PMID:20693275
- Camk4: (TS23, RNA in situ) PMID:16602821
- Camkk1: (TS23, RNA in situ) PMID:16602821
- Camkk2: (TS19, RNA in situ) PMID:16602821; (TS23, RNA in situ) PMID:21267068
- Camkv: (TS23, RNA in situ) PMID:21267068
- Caml: (TS19, RNA in situ) PMID:16602821; (TS23, RNA in situ) PMID:16602821
- Camta1: (TS23, RNA in situ) PMID:16602821; (TS19, RNA in situ) PMID:16602821
- Cap1: (TS19, RNA in situ) PMID:16602821; (TS23, RNA in situ) PMID:16602821
- Capg: (TS23, RNA in situ) PMID:16602821; (TS19, RNA in situ) PMID:16602821
- Caprin1: (TS23, RNA in situ) PMID:16602821; (TS19, RNA in situ) PMID:16602821
- Carm1: (TS21, RNA in situ) PMID:16033648; (TS23, RNA in situ) PMID:16602821; 4 more
- Carns1: (TS22, RNA in situ) PMID:14681479
- Cars1: (TS22, RNA in situ) PMID:14681479
- Cask: (TS22, RNA in situ) PMID:14681479
- Casp3: (TS19, RNA in situ) PMID:16602821; (TS23, RNA in situ) PMID:16602821; 1 more
- Casp6: (TS19, RNA in situ) PMID:16602821; (TS23, RNA in situ) PMID:16602821
- Casp8: (TS23, RNA in situ) PMID:16602821; (TS19, RNA in situ) PMID:16602821
- Casp9: (TS19, immunohistochemistry) PMID:10960682
- Casr: (TS19, RNA in situ) PMID:16602821; (TS23, RNA in situ) PMID:16602821
- Casz1: (TS20, RNA in situ) PMID:12351199; (TS17, RNA in situ) PMID:12351199; 1 more
- Cat (catalase): (TS22, RNA in situ) PMID:14681479
- Cbarp: (TS23, RNA in situ) PMID:21267068
- Cbfa2t2: (TS20, RNA in situ) PMID:19618476; (TS22, RNA in situ) PMID:14681479
- Cbfa2t3: (TS20, RNA in situ) PMID:19618476; (TS19, RNA in situ) PMID:16602821; 1 more
- Cbfb (core binding factor beta): (TS17, RNA in situ) PMID:20059953; (TS22, RNA in situ) PMID:14681479
- Cbln1: (TS19, RNA in situ) PMID:16602821; (TS23, RNA in situ) PMID:16602821
- Cbln2: (TS23, RNA in situ) PMID:16602821; (TS19, RNA in situ) PMID:16602821
- Cbln3: (TS23, RNA in situ) PMID:16602821
- Cbln4: (TS23, RNA in situ) PMID:16602821; (TS19, RNA in situ) PMID:16602821
- Cbr1: (TS22, RNA in situ) PMID:14681479; (TS22, RNA in situ) PMID:12466854
- Cbr3: (TS22, RNA in situ) PMID:12466854
- Cbs: (TS22, RNA in situ) PMID:14681479
- Cbx1: (TS22, RNA in situ) PMID:14681479
- Cbx3 (chromobox 3): (TS19, RNA in situ) PMID:20059953; (TS17, RNA in situ) PMID:20059953
- Cbx5: (TS22, RNA in situ) PMID:14681479; (TS23, RNA in situ) PMID:16602821; 1 more
- Ccdc163: (TS23, RNA in situ) PMID:16602821; (TS19, RNA in situ) PMID:16602821
- Ccdc182: (TS20, RNA in situ) PMID:19301398
- Ccdc88a: (TS19, RNA in situ) PMID:15882442
- Ccdc91: (TS19, RNA in situ) PMID:16602821; (TS23, RNA in situ) PMID:16602821
- Ccer1: (TS23, RNA in situ) PMID:21267068
- Cck (cholecystokinin): (TS23, RNA in situ) PMID:16602821; (TS19, RNA in situ) PMID:16602821; 1 more
- Cckbr: (TS19, RNA in situ) PMID:16602821; (TS23, RNA in situ) PMID:16602821
- Ccl12 (C-C motif chemokine ligand 12): (TS19, RNA in situ) PMID:16602821; (TS23, RNA in situ) PMID:16602821
- Ccl17: (TS19, RNA in situ) PMID:16602821; (TS23, RNA in situ) PMID:16602821
- Ccl2: (TS23, RNA in situ) PMID:16602821; (TS19, RNA in situ) PMID:16602821
- Ccl25: (TS23, RNA in situ) PMID:16602821; (TS19, RNA in situ) PMID:16602821
- Ccl5: (TS19, RNA in situ) PMID:16602821; (TS23, RNA in situ) PMID:16602821
- Ccl7: (TS19, RNA in situ) PMID:16602821; (TS23, RNA in situ) PMID:16602821
- Ccn1: (TS22, RNA in situ) PMID:14681479
- Ccn3: (TS19, RNA in situ) PMID:16602821; (TS23, RNA in situ) PMID:16602821
- Ccna2: (TS19, RNA in situ) PMID:16602821; (TS22, RNA in situ) PMID:14681479; 1 more
- Ccnc: (TS19, RNA in situ) PMID:16602821; (TS23, RNA in situ) PMID:16602821
- Ccnd1 (cyclin D1): (TS23, RNA in situ) PMID:16602821; (TS19, RNA in situ) PMID:16602821
- Ccnd2: (TS23, RNA in situ) PMID:16602821; (TS19, RNA in situ) PMID:16602821; 1 more
- Ccnd3: (TS23, RNA in situ) PMID:16602821; (TS19, RNA in situ) PMID:16602821
- Ccnl2: (TS22, RNA in situ) PMID:14681479
- Ccnt1: (TS23, RNA in situ) PMID:16602821; (TS19, RNA in situ) PMID:16602821
- Ccr4: (TS23, RNA in situ) PMID:16602821; (TS19, RNA in situ) PMID:16602821
- Ccr5: (TS23, RNA in situ) PMID:16602821; (TS19, RNA in situ) PMID:16602821
- Ccr6: (TS19, RNA in situ) PMID:16602821; (TS23, RNA in situ) PMID:16602821
- Ccr7: (TS23, RNA in situ) PMID:16602821; (TS19, RNA in situ) PMID:16602821
- Ccr8 (C-C motif chemokine receptor 8): (TS19, RNA in situ) PMID:16602821
- Ccr9: (TS19, RNA in situ) PMID:16602821; (TS23, RNA in situ) PMID:16602821
- Ccrl2: (TS19, RNA in situ) PMID:16602821; (TS23, RNA in situ) PMID:16602821
- Cct8: (TS22, RNA in situ) PMID:12466854
- Ccz1: (TS23, RNA in situ) PMID:21267068
- Cd200: (TS19, RNA in situ) PMID:16602821; (TS23, RNA in situ) PMID:16602821
- Cd200r1: (TS19, RNA in situ) PMID:16602821; (TS23, RNA in situ) PMID:16602821
- Cd247: (TS19, RNA in situ) PMID:16602821; (TS23, RNA in situ) PMID:16602821
- Cd38: (TS22, RNA in situ) PMID:14681479
- Cd44: (TS17, immunohistochemistry) PMID:7507029
- Cd5l: (TS19, RNA in situ) PMID:16602821; (TS23, RNA in situ) PMID:16602821
- Cd81: (TS22, RNA in situ) PMID:14681479
- Cd86: (TS19, RNA in situ) PMID:16602821; (TS23, RNA in situ) PMID:16602821
- Cda: (TS22, RNA in situ) PMID:14681479
- Cdc14a: (TS22, RNA in situ) PMID:14681479
- Cdc40: (TS21, RNA in situ) PMID:16033648; (TS27, RNA in situ) PMID:16033648
- Cdc42: (TS18, RNA in situ) PMID:15151987; (TS21, RNA in situ) PMID:15151987; 1 more
- Cdc42ep1 (CDC42 effector protein 1): (TS23, RNA in situ) PMID:16602821; (TS19, RNA in situ) PMID:16602821
- Cdc42ep4 (CDC42 effector protein 4): (TS19, RNA in situ) PMID:16602821; (TS23, RNA in situ) PMID:16602821
- Cdc45: (TS23, RNA in situ) PMID:16602821; (TS19, RNA in situ) PMID:16602821
- Cdc6: (TS19, RNA in situ) PMID:16602821; (TS23, RNA in situ) PMID:16602821
- Cdc73: (TS23, RNA in situ) PMID:16602821; (TS19, RNA in situ) PMID:16602821
- Cdca4: (TS21, RNA in situ) PMID:16546331; (TS17, RNA in situ) PMID:16546331; 4 more
- Cdca5: (TS22, RNA in situ) PMID:14681479
- Cdca7: (TS22, RNA in situ) PMID:14681479
- Cdh1 (cadherin 1): (TS23, RNA in situ) PMID:16602821; (TS19, RNA in situ) PMID:16602821
- Cdh10 (cadherin 10): (TS22, RNA in situ) PMID:14681479
- Cdh11 (cadherin 11): (TS22, RNA in situ) PMID:14681479; (TS23, RNA in situ) PMID:16602821; 1 more
- Cdh13: (TS22, RNA in situ) PMID:14681479
- Cdh15 (cadherin 15): (TS19, RNA in situ) PMID:16602821; (TS23, RNA in situ) PMID:16602821
- Cdh2: (TS22, immunohistochemistry) PMID:18239929; (TS20, immunohistochemistry) PMID:9240562; 1 more
- Cdh20: (TS19, RNA in situ) PMID:16602821; (TS22, RNA in situ) PMID:14681479; 1 more
- Cdh22: (TS23, RNA in situ) PMID:16602821; (TS17, RNA in situ) PMID:10398531; 1 more
- Cdh3: (TS22, RNA in situ) PMID:14681479; (TS19, RNA in situ) PMID:16602821
- Cdh4: (TS23, RNA in situ) PMID:16602821; (TS19, RNA in situ) PMID:16602821; 1 more
- Cdh5: (TS22, RNA in situ) PMID:14681479; (TS23, RNA in situ) PMID:16602821; 1 more
- Cdh6: (TS23, RNA in situ) PMID:16602821; (TS22, RNA in situ) PMID:14681479; 1 more
- Cdh8 (cadherin 8): (TS21, RT-PCR) PMID:22860215; (TS22, RNA in situ) PMID:14681479; 6 more
- Cdh9: (TS22, RNA in situ) PMID:14681479
- Cdipt: (TS22, RNA in situ) PMID:14681479
- Cdk1: (TS22, RNA in situ) PMID:14681479
- Cdk11b: (TS22, RNA in situ) PMID:14681479
- Cdk14: (TS22, RNA in situ) PMID:14681479
- Cdk17: (TS19, RNA in situ) PMID:16602821; (TS23, RNA in situ) PMID:16602821
- Cdk2: (TS22, RNA in situ) PMID:14681479
- Cdk4: (TS23, RNA in situ) PMID:16602821; (TS19, RNA in situ) PMID:20059953; 3 more
- Cdk5: (TS23, RNA in situ) PMID:16602821; (TS22, RNA in situ) PMID:14681479; 1 more
- Cdk5r1 (cyclin dependent kinase 5, regulatory subunit 1): (TS23, RNA in situ) PMID:16602821; (TS22, RNA in situ) PMID:14681479; 1 more
- Cdk5rap2: (TS19, RNA in situ) PMID:16602821; (TS23, RNA in situ) PMID:16602821
- Cdk6: (TS19, RNA in situ) PMID:16602821; (TS23, RNA in situ) PMID:16602821
- Cdkn1a: (TS22, RNA in situ) PMID:14681479; (TS23, RNA in situ) PMID:16602821; 3 more
- Cdkn1b: (TS23, RNA in situ) PMID:16602821; (TS19, RNA in situ) PMID:16602821
- Cdkn1c: (TS23, RNA in situ) PMID:16602821; (TS19, RNA in situ) PMID:16602821; 1 more
- Cdkn2a: (TS19, RNA in situ) PMID:16602821; (TS23, RNA in situ) PMID:16602821
- Cdkn2aip: (TS21, RNA in situ) PMID:16033648
- Cdkn2b: (TS19, RNA in situ) PMID:16602821; (TS23, RNA in situ) PMID:16602821
- Cdkn2c (cyclin dependent kinase inhibitor 2C): (TS19, RNA in situ) PMID:16602821; (TS23, RNA in situ) PMID:16602821
- Cdkn2d: (TS19, RNA in situ) PMID:16602821; (TS23, RNA in situ) PMID:16602821
- Cdo1: (TS22, RNA in situ) PMID:14681479
- Cdon: (TS23, RNA in situ) PMID:16602821; (TS19, RNA in situ) PMID:16602821
- Cdr2: (TS23, RNA in situ) PMID:16602821; (TS19, RNA in situ) PMID:16602821
- Cds1: (TS22, RNA in situ) PMID:14681479
- Cds2: (TS19, RNA in situ) PMID:16602821; (TS23, RNA in situ) PMID:16602821
- Ceacam1: (TS23, RNA in situ) PMID:16602821; (TS19, RNA in situ) PMID:16602821
- Ceacam14: (TS19, RNA in situ) PMID:16602821; (TS23, RNA in situ) PMID:16602821
- Celf1: (TS21, RNA in situ) PMID:16033648; (TS27, RNA in situ) PMID:16033648; 1 more
- Celf2: (TS23, RNA in situ) PMID:16602821; (TS19, RNA in situ) PMID:16602821; 2 more
- Celf4: (TS21, RNA in situ) PMID:16033648; (TS27, RNA in situ) PMID:16033648
- Celf5: (TS27, RNA in situ) PMID:16033648; (TS21, RNA in situ) PMID:16033648
- Celf6: (TS21, RNA in situ) PMID:16033648; (TS27, RNA in situ) PMID:16033648
- Celsr3: (TS23, RNA in situ) PMID:21267068; (TS23, RNA in situ) PMID:16602821; 1 more
- Cemip: (TS23, RNA in situ) PMID:16602821; (TS19, RNA in situ) PMID:16602821
- Cemip2: (TS22, RNA in situ) PMID:14681479
- Cend1: (TS23, RNA in situ) PMID:21267068
- Cep120: (TS19, RNA in situ) PMID:16602821; (TS23, RNA in situ) PMID:16602821
- Cep164: (TS20, knock-in reporter) PMID:31990917; (TS17, knock-in reporter) PMID:31990917
- Cerk: (TS22, RNA in situ) PMID:14681479
- Cers4: (TS23, RNA in situ) PMID:21267068
- Ces2g: (TS22, RNA in situ) PMID:14681479
- Cfap100 (cilia and flagella associated protein 100): (TS20, RNA in situ) PMID:15953540; (TS22, RNA in situ) PMID:15953540
- Cfap298: (TS22, RNA in situ) PMID:12466854
- Cfap410: (TS22, RNA in situ) PMID:12466854; (TS22, RNA in situ) PMID:14681479
- Cfdp1: (TS19, RNA in situ) PMID:16602821; (TS23, RNA in situ) PMID:16602821
- Cfh: (TS19, RNA in situ) PMID:16602821; (TS23, RNA in situ) PMID:16602821
- Cflar: (TS23, RNA in situ) PMID:16602821; (TS19, RNA in situ) PMID:16602821
- Chaf1b: (TS22, RNA in situ) PMID:12466854; (TS22, RNA in situ) PMID:14681479
- Chat: (TS26, immunohistochemistry) PMID:20549744; (TS22, RNA in situ) PMID:14681479; 2 more
- Chchd3: (TS23, RNA in situ) PMID:16602821; (TS19, RNA in situ) PMID:16602821
- Chd2 (chromodomain helicase DNA binding protein 2): (TS22, RNA in situ) PMID:14681479
- Chd4: (TS21, RNA in situ) PMID:15618518
- Chd5: (TS17, immunohistochemistry) PMID:24120991; (TS21, immunohistochemistry) PMID:24120991
- Chd7: (TS23, RNA in situ) PMID:16602821; (TS22, knock-in reporter) PMID:17334657; 2 more
- Chdh (choline dehydrogenase): (TS22, RNA in situ) PMID:14681479
- Chgb: (TS23, RNA in situ) PMID:16602821; (TS19, RNA in situ) PMID:16602821
- Chic1: (TS19, RNA in situ) PMID:16602821; (TS23, RNA in situ) PMID:16602821
- Chkb (choline kinase beta): (TS22, RNA in situ) PMID:14681479
- Chl1: (TS19, RNA in situ) PMID:16602821; (TS23, RNA in situ) PMID:16602821
- Chn1 (chimerin 1): (TS19, RNA in situ) PMID:16602821; (TS23, RNA in situ) PMID:16602821
- Chn2: (TS23, RNA in situ) PMID:16602821
- Chodl: (TS22, RNA in situ) PMID:14681479
- Chrd (chordin): (TS22, RNA in situ) PMID:14681479; (TS23, RNA in situ) PMID:16602821; 3 more
- Chrdl1: (TS17, RNA in situ) PMID:11401399
- Chrm1: (TS19, RNA in situ) PMID:16602821; (TS23, RNA in situ) PMID:16602821
- Chrm2: (TS19, RNA in situ) PMID:16602821; (TS23, RNA in situ) PMID:16602821
- Chrm3: (TS22, RNA in situ) PMID:14681479; (TS23, RNA in situ) PMID:16602821; 1 more
- Chrm4: (TS19, RNA in situ) PMID:16602821; (TS23, RNA in situ) PMID:16602821; 1 more
- Chrm5: (TS19, RNA in situ) PMID:16602821; (TS23, RNA in situ) PMID:16602821
- Chrna3: (TS23, RNA in situ) PMID:16602821; (TS19, RNA in situ) PMID:16602821
- Chrna4: (TS22, RNA in situ) PMID:14681479
- Chrna6: (TS23, RNA in situ) PMID:16602821; (TS19, RNA in situ) PMID:16602821
- Chrna7: (TS23, RNA in situ) PMID:16602821; (TS19, RNA in situ) PMID:16602821
- Chrnb2: (TS23, RNA in situ) PMID:16602821; (TS19, RNA in situ) PMID:16602821; 1 more
- Chrnb3: (TS23, RNA in situ) PMID:16602821
- Chrnb4: (TS23, RNA in situ) PMID:16602821; (TS19, RNA in situ) PMID:16602821; 1 more
- Chst11: (TS22, RNA in situ) PMID:14681479
- Chst15: (TS22, RNA in situ) PMID:14681479
- Chst2: (TS22, RNA in situ) PMID:14681479
- Chsy1: (TS22, RNA in situ) PMID:14681479
- Ciao1: (TS21, RNA in situ) PMID:15618518
- Cib2 (calcium and integrin binding family member 2): (TS21, RNA in situ) PMID:18611855
- Ciita: (TS19, RNA in situ) PMID:16602821; (TS23, RNA in situ) PMID:16602821
- Cimip2c: (TS19, RNA in situ) PMID:16602821; (TS23, RNA in situ) PMID:16602821
- Cirbp: (TS27, RNA in situ) PMID:16033648; (TS21, RNA in situ) PMID:16033648
- Cisd2: (TS23, RNA in situ) PMID:16602821; (TS19, RNA in situ) PMID:16602821
- Cit (citron): (TS23, RNA in situ) PMID:16602821; (TS19, RNA in situ) PMID:16602821
- Cited1: (TS21, RNA in situ) PMID:15618518
- Cited2: (TS21, RNA in situ) PMID:15618518; (TS22, RNA in situ) PMID:14681479; 2 more
- Cited4: (TS21, RNA in situ) PMID:15618518
- Ckb: (TS22, RNA in situ) PMID:14681479; (TS23, RNA in situ) PMID:16602821; 1 more
- Ckm: (TS22, RNA in situ) PMID:14681479
- Ckmt1: (TS22, RNA in situ) PMID:14681479; (TS23, RNA in situ) PMID:16602821; 1 more
- Clcn1: (TS19, RNA in situ) PMID:16602821; (TS23, RNA in situ) PMID:16602821
- Clcn2: (TS23, RNA in situ) PMID:16602821; (TS19, RNA in situ) PMID:16602821
- Cldn1: (TS19, RNA in situ) PMID:16602821; (TS23, RNA in situ) PMID:16602821
- Cldn14 (claudin 14): (TS22, RNA in situ) PMID:12466854
- Cldn5 (claudin 5): (TS19, RNA in situ) PMID:16602821; (TS23, RNA in situ) PMID:16602821
- Cldn8: (TS22, RNA in situ) PMID:12466854
- Clip3: (TS23, western) PMID:23482493; (TS26, western) PMID:23482493; 1 more
- Cln3 (CLN3 lysosomal/endosomal transmembrane protein, battenin): (TS23, RNA in situ) PMID:16602821; (TS19, RNA in situ) PMID:16602821
- Cln5: (TS23, RNA in situ) PMID:16602821; (TS19, RNA in situ) PMID:16602821
- Cln6: (TS19, RNA in situ) PMID:16602821; (TS23, RNA in situ) PMID:16602821
- Cln8: (TS23, RNA in situ) PMID:16602821; (TS19, RNA in situ) PMID:16602821
- Clstn1 (calsyntenin 1): (TS19, RNA in situ) PMID:16602821; (TS23, RNA in situ) PMID:16602821
- Clu: (TS23, RNA in situ) PMID:16602821; (TS22, RNA in situ) PMID:14681479
- Clybl: (TS22, RNA in situ) PMID:14681479
- Cmas: (TS22, RNA in situ) PMID:14681479
- Cmklr1: (TS23, RNA in situ) PMID:16602821; (TS19, RNA in situ) PMID:16602821
- Cmtm5: (TS23, RNA in situ) PMID:16602821; (TS19, RNA in situ) PMID:16602821
- Cmtr1: (TS27, RNA in situ) PMID:16033648; (TS21, RNA in situ) PMID:16033648
- Cnbp: (TS21, RNA in situ) PMID:16033648; (TS27, RNA in situ) PMID:16033648
- Cnih1: (TS22, RNA in situ) PMID:14681479
- Cnih2: (TS22, RNA in situ) PMID:14681479
- Cnih3: (TS22, RNA in situ) PMID:14681479
- Cnmd: (TS23, RNA in situ) PMID:16602821; (TS19, RNA in situ) PMID:16602821
- Cnn2: (TS19, RNA in situ) PMID:16602821; (TS23, RNA in situ) PMID:16602821
- Cnnm2: (TS23, RNA in situ) PMID:16602821; (TS19, RNA in situ) PMID:16602821
- Cnot1: (TS19, RNA in situ) PMID:16602821; (TS23, RNA in situ) PMID:16602821; 1 more
- Cnot4: (TS27, RNA in situ) PMID:16033648; (TS21, RNA in situ) PMID:16033648
- Cnot6: (TS22, RNA in situ) PMID:14681479
- Cnp: (TS22, RNA in situ) PMID:9373029
- Cnr1: (TS19, RNA in situ) PMID:16602821; (TS22, RNA in situ) PMID:14681479; 1 more
- Cnr2: (TS23, RNA in situ) PMID:16602821; (TS19, RNA in situ) PMID:16602821
- Cntfr: (TS23, RNA in situ) PMID:16602821; (TS19, RNA in situ) PMID:16602821
- Cntn1: (TS22, RNA in situ) PMID:14681479
- Cntn2 (contactin 2): (TS24, immunohistochemistry) PMID:10595513; (TS19, RNA in situ) PMID:11807023; 17 more
- Cntn3: (TS22, RNA in situ) PMID:14681479
- Cntn4: (TS23, RNA in situ) PMID:16602821; (TS19, RNA in situ) PMID:16602821
- Cntnap2: (TS23, RNA in situ) PMID:21267068
- Cntnap5a: (TS23, RNA in situ) PMID:18949514
- Cntnap5b: (TS23, RNA in situ) PMID:18949514
- Col18a1: (TS22, RNA in situ) PMID:14681479
- Col20a1: (TS23, RNA in situ) PMID:16602821; (TS19, RNA in situ) PMID:16602821
- Col2a1: (TS20, immunohistochemistry) PMID:1879364; (TS22, RNA in situ) PMID:8405667; 1 more
- Col4a1: (TS22, RNA in situ) PMID:14681479
- Col6a1: (TS22, RNA in situ) PMID:14681479; (TS22, RNA in situ) PMID:12466854
- Col6a2 (collagen, type VI, alpha 2): (TS22, RNA in situ) PMID:12466854
- Col9a2 (collagen, type IX, alpha 2): (TS19, RNA in situ) PMID:16602821; (TS23, RNA in situ) PMID:16602821
- Col9a3: (TS19, RNA in situ) PMID:16602821; (TS23, RNA in situ) PMID:16602821
- Colgalt2 (collagen beta(1-O)galactosyltransferase 2): (TS19, RNA in situ) PMID:16602821; (TS23, RNA in situ) PMID:16602821
- Commd1: (TS17, RNA in situ) PMID:17371845; (TS21, RNA in situ) PMID:17371845
- Comt (catechol-O-methyltransferase): (TS23, RNA in situ) PMID:16602821; (TS19, RNA in situ) PMID:16602821; 1 more
- Copg1: (TS22, RNA in situ) PMID:14681479
- Cops2: (TS22, RNA in situ) PMID:14681479
- Cops5: (TS27, RNA in situ) PMID:15618518; (TS27, RNA in situ) PMID:16033648; 3 more
- Cops6: (TS27, RNA in situ) PMID:15618518
- Cops7b: (TS19, RNA in situ) PMID:16602821; (TS23, RNA in situ) PMID:16602821
- Cort: (TS19, RNA in situ) PMID:16602821; (TS23, RNA in situ) PMID:16602821
- Cox4i1: (TS22, RNA in situ) PMID:14681479
- Cox4i2 (cytochrome c oxidase subunit 4I2): (TS22, RNA in situ) PMID:14681479
- Cox5a: (TS22, RNA in situ) PMID:14681479
- Cox6a1: (TS22, RNA in situ) PMID:14681479
- Cox6b1: (TS22, RNA in situ) PMID:14681479
- Cox6c: (TS22, RNA in situ) PMID:14681479
- Coxfa4: (TS22, RNA in situ) PMID:14681479
- Cp: (TS23, RNA in situ) PMID:16602821; (TS19, RNA in situ) PMID:16602821; 1 more
- Cpd: (TS22, RNA in situ) PMID:14681479
- Cpe: (TS23, RNA in situ) PMID:16602821; (TS22, RNA in situ) PMID:14681479; 1 more
- Cpeb1: (TS21, RNA in situ) PMID:16033648
- Cpeb2 (cytoplasmic polyadenylation element binding protein 2): (TS21, RNA in situ) PMID:16033648
- Cpeb4: (TS26, knock-in reporter) PMID:27381259; (TS21, RNA in situ) PMID:16033648
- Cplx1: (TS19, RNA in situ) PMID:16602821; (TS23, RNA in situ) PMID:16602821
- Cpne5: (TS20, immunohistochemistry) PMID:18614158; (TS19, RNA in situ) PMID:18614158; 1 more
- Cpsf1: (TS21, RNA in situ) PMID:16033648; (TS27, RNA in situ) PMID:16033648
- Cpsf4l: (TS19, RNA in situ) PMID:16602821; (TS23, RNA in situ) PMID:16602821
- Cpsf7: (TS27, RNA in situ) PMID:16033648; (TS21, RNA in situ) PMID:16033648
- Cpt1a: (TS22, RNA in situ) PMID:14681479
- Cpt1c: (TS19, RNA in situ) PMID:16602821; (TS22, RNA in situ) PMID:14681479; 1 more
- Cpt2: (TS23, RNA in situ) PMID:16602821; (TS19, RNA in situ) PMID:16602821; 1 more
- Cpxm1: (TS22, RNA in situ) PMID:14681479
- Cpz (carboxypeptidase Z): (TS22, RNA in situ) PMID:14681479
- Crabp1: (TS17, RNA in situ) PMID:7780180; (TS17, RNA in situ) PMID:8090764; 4 more
- Crabp2: (TS20, RNA in situ) PMID:1333403; (TS17, RNA in situ) PMID:7780180; 1 more
- Cracd: (TS22, RNA in situ) PMID:31234534
- Cradd: (TS20, knock-in reporter) PMID:15865046
- Crat: (TS22, RNA in situ) PMID:14681479
- Crb1: (TS22, RNA in situ) PMID:14681479
- Crb3: (TS23, RNA in situ) PMID:16602821; (TS19, RNA in situ) PMID:16602821
- Creb3: (TS27, RNA in situ) PMID:15618518; (TS21, RNA in situ) PMID:15618518
- Creb3l4: (TS19, RNA in situ) PMID:16602821; (TS23, RNA in situ) PMID:16602821
- Crebzf: (TS23, RNA in situ) PMID:16602821; (TS19, RNA in situ) PMID:16602821
- Crh: (TS23, RNA in situ) PMID:16602821; (TS19, RNA in situ) PMID:16602821; 1 more
- Crhr2: (TS19, RNA in situ) PMID:16602821; (TS23, RNA in situ) PMID:16602821
- Crim1: (TS21, RNA in situ) PMID:10642437; (TS19, RNA in situ) PMID:16602821; 1 more
- Crip2: (TS21, RNA in situ) PMID:15618518; (TS17, RNA in situ) PMID:15618518
- Crk: (TS23, RNA in situ) PMID:16602821; (TS19, RNA in situ) PMID:16602821
- Crkl: (TS19, RNA in situ) PMID:16602821; (TS23, RNA in situ) PMID:16602821
- Crls1: (TS22, RNA in situ) PMID:14681479
- Crnkl1: (TS21, RNA in situ) PMID:16033648; (TS27, RNA in situ) PMID:16033648
- Crocc2: (TS23, RNA in situ) PMID:21267068
- Crxos: (TS19, RNA in situ) PMID:16602821; (TS23, RNA in situ) PMID:16602821
- Cry2: (TS22, RNA in situ) PMID:14681479
- Cryaa: (TS22, RNA in situ) PMID:12466854
- Cryab: (TS19, RNA in situ) PMID:16602821; (TS23, RNA in situ) PMID:16602821
- Crygb: (TS23, RNA in situ) PMID:16602821; (TS19, RNA in situ) PMID:16602821
- Cryge: (TS19, RNA in situ) PMID:16602821; (TS23, RNA in situ) PMID:16602821
- Cryzl1: (TS22, RNA in situ) PMID:12466854; (TS22, RNA in situ) PMID:14681479
- Cs: (TS22, RNA in situ) PMID:14681479
- Csad: (TS21, RNA in situ) PMID:16033648; (TS27, RNA in situ) PMID:16033648
- Csf1r: (TS19, RNA in situ) PMID:16602821; (TS20, immunohistochemistry) PMID:34395414; 1 more
- Csgalnact1 (chondroitin sulfate N-acetylgalactosaminyltransferase 1): (TS22, RNA in situ) PMID:14681479
- Csl: (TS22, RNA in situ) PMID:14681479
- Csn1s2a: (TS23, RNA in situ) PMID:21267068
- Csn3: (TS19, RNA in situ) PMID:16602821; (TS23, RNA in situ) PMID:16602821
- Csnk1d: (TS19, RNA in situ) PMID:16602821; (TS23, RNA in situ) PMID:16602821
- Csnk1e: (TS19, RNA in situ) PMID:16602821; (TS23, RNA in situ) PMID:16602821; 1 more
- Csnk1g1: (TS23, RNA in situ) PMID:16602821; (TS19, RNA in situ) PMID:16602821
- Csnk1g3: (TS23, RNA in situ) PMID:16602821; (TS19, RNA in situ) PMID:16602821
- Csnk2a1: (TS22, RNA in situ) PMID:14681479; (TS19, RNA in situ) PMID:16602821; 1 more
- Csnk2a2: (TS22, RNA in situ) PMID:14681479
- Cspg5: (TS19, RNA in situ) PMID:16602821; (TS23, RNA in situ) PMID:16602821
- Csrp1: (TS22, RNA in situ) PMID:14681479
- Csrp2: (TS21, RNA in situ) PMID:15618518
- Cst3: (TS19, RNA in situ) PMID:16602821; (TS23, RNA in situ) PMID:16602821
- Cstb: (TS22, RNA in situ) PMID:12466854
- Ctbp1: (TS17, RNA in situ) PMID:20059953; (TS19, RNA in situ) PMID:20059953
- Ctcf: (TS21, RNA in situ) PMID:15618518; (TS27, RNA in situ) PMID:15618518
- Ctcfl: (TS22, RNA in situ) PMID:14681479
- Ctnna1 (catenin alpha 1): (TS22, RNA in situ) PMID:14681479
- Ctnna2: (TS22, RNA in situ) PMID:16691566; (TS22, RNA in situ) PMID:14681479; 2 more
- Ctnnb1 (catenin beta 1): (TS22, RNA in situ) PMID:14681479; (TS19, RNA in situ) PMID:20059953; 2 more
- Ctnnd1: (TS23, RNA in situ) PMID:16602821; (TS19, RNA in situ) PMID:16602821
- Ctnnd2: (TS20, RNA in situ) PMID:10753311; (TS17, RNA in situ) PMID:10753311
- Ctps2: (TS22, RNA in situ) PMID:14681479
- Ctsa: (TS22, RNA in situ) PMID:14681479
- Ctsc: (TS23, RNA in situ) PMID:16602821; (TS19, RNA in situ) PMID:16602821
- Ctsd: (TS23, RNA in situ) PMID:16602821; (TS19, RNA in situ) PMID:16602821
- Ctsk: (TS19, RNA in situ) PMID:16602821; (TS23, RNA in situ) PMID:16602821
- Ctsl: (TS19, RNA in situ) PMID:16602821; (TS23, RNA in situ) PMID:16602821
- Cttn: (TS21, RNA in situ) PMID:15618518
- Cux1: (TS19, RNA in situ) PMID:16602821; (TS27, RNA in situ) PMID:15618518; 3 more
- Cux2: (TS27, RNA in situ) PMID:15618518; (TS21, RNA in situ) PMID:15618518
- Cx3cl1: (TS23, RNA in situ) PMID:16602821
- Cxadr: (TS22, RNA in situ) PMID:12466854
- Cxcl1: (TS23, RNA in situ) PMID:16602821
- Cxcl12: (TS19, RNA in situ) PMID:10479460; (TS19, RNA in situ) PMID:16602821; 2 more
- Cxcl13: (TS19, RNA in situ) PMID:16602821; (TS23, RNA in situ) PMID:16602821
- Cxcl15: (TS23, RNA in situ) PMID:16602821; (TS19, RNA in situ) PMID:16602821
- Cxcl5 (C-X-C motif chemokine ligand 5): (TS23, RNA in situ) PMID:16602821; (TS19, RNA in situ) PMID:16602821
- Cxcl9: (TS19, RNA in situ) PMID:16602821; (TS23, RNA in situ) PMID:16602821
- Cxcr2: (TS20, immunohistochemistry) PMID:11444905
- Cxcr4: (TS23, RNA in situ) PMID:16602821; (TS19, RNA in situ) PMID:16602821; 2 more
- Cxcr5: (TS23, RNA in situ) PMID:16602821; (TS19, RNA in situ) PMID:16602821
- Cxcr6: (TS23, RNA in situ) PMID:16602821; (TS19, RNA in situ) PMID:16602821
- Cxxc1: (TS19, RNA in situ) PMID:16602821; (TS27, RNA in situ) PMID:15618518; 2 more
- Cybrd1 (cytochrome b reductase 1): (TS23, RNA in situ) PMID:16602821; (TS19, RNA in situ) PMID:16602821
- Cyfip2: (TS23, RNA in situ) PMID:16602821; (TS19, RNA in situ) PMID:16602821
- Cygb: (TS28, RNA in situ) PMID:16899760
- Cyp19a1: (TS19, RNA in situ) PMID:16602821; (TS23, RNA in situ) PMID:16602821

Structure: hindbrain
Identifier: EMAPA:16916
Parent terms: part of brain
Child terms with annotated genes: 4th ventricle (222); metencephalon (6136); myelencephalon (225); medulla oblongata (2893); hindbrain meninges (158); 4th ventricle choroid plexus (333); rhombomere (214); hindbrain roof plate (37); hindbrain roof (21); hindbrain lateral wall (6097); hindbrain floor plate (59); hindbrain vascular element (4); pontomedullary hindbrain (1)
